familial hypertrophic cardiomyopathy
Mus musculus, Rat Genome Database disease ontology annotations

A hypertrophic cardiomyopathy that is characterized by thickening of the heart muscle and has material basis in autosomal dominant inheritance of one or more gene mutations.

Identifier: DOID:0080326
Synonyms: familial asymmetric septal hypertrophy; familial hypertrophic cardiomyopathies; familial ventricular hypertrophy; hereditary ventricular hypertrophies; hereditary ventricular hypertrophy; obstructive asymmetric septal hypertrophy
Parent terms: is a hypertrophic cardiomyopathy; is a genetic disease
Child terms with annotated genes: hypertrophic cardiomyopathy 27 (1); hypertrophic cardiomyopathy 31 (1); hypertrophic cardiomyopathy 29 with polyglucosan bodies (1); atrial hypertrophic cardiomyopathy 30 (1); hypertrophic cardiomyopathy 28 (1); hypertrophic cardiomyopathy 1 (46); hypertrophic cardiomyopathy 2 (6); hypertrophic cardiomyopathy 3 (1); hypertrophic cardiomyopathy 4 (8); hypertrophic cardiomyopathy 6 (1); hypertrophic cardiomyopathy 7 (4); hypertrophic cardiomyopathy 8 (1); hypertrophic cardiomyopathy 9 (3); hypertrophic cardiomyopathy 10 (1); hypertrophic cardiomyopathy 11 (1); hypertrophic cardiomyopathy 12 (2); hypertrophic cardiomyopathy 13 (1); hypertrophic cardiomyopathy 14 (3); hypertrophic cardiomyopathy 15 (1); hypertrophic cardiomyopathy 16 (1); hypertrophic cardiomyopathy 17 (1); hypertrophic cardiomyopathy 18 (1); hypertrophic cardiomyopathy 20 (1); hypertrophic cardiomyopathy 26 (3); hypertrophic cardiomyopathy 25 (3); autosomal dominant nonsyndromic deafness 22 (1); FAMILIAL HYPERTROPHIC CARDIOMYOPATHY 19 (1)
Evidence codes: IMP mutant phenotype; ISO sequence orthology

Genes annotated directly (57):
- mt-Ti (tRNA isoleucine, mitochondrial): ISO from ClinVar PMID:25741868
- Lama4 (laminin, alpha 4): ISO from ClinVar PMID:23861362
- Gjd2os (gap junction protein, delta 2 opposite strand): ISO from ClinVar PMID:24033266; ISO from ClinVar PMID:25741868
- Ttn (titin): ISO from ClinVar PMID:11846417; ISO from ClinVar PMID:25589632
- Myh7 (myosin, heavy polypeptide 7, cardiac muscle, beta): ISO from ClinVar PMID:10024460; ISO from ClinVar PMID:10328076; ISO from CTD PMID:23896226; 9 more
- Ryr2 (ryanodine receptor 2, cardiac): ISO from ClinVar PMID:12459180; ISO from ClinVar PMID:19216760; ISO from ClinVar PMID:25041964
- Jph2 (junctophilin 2): ISO from ClinVar PMID:24033266; ISO from ClinVar PMID:25500949
- Dtna (dystrobrevin alpha): ISO from ClinVar PMID:28492532
- Myh6 (myosin, heavy polypeptide 6, cardiac muscle, alpha): IMP PMID:8614836; ISO from CTD PMID:11815426; ISO from ClinVar PMID:15998695
- Myl9 (myosin, light polypeptide 9, regulatory): ISO PMID:16076902
- Fhl1 (four and a half LIM domains 1): ISO from ClinVar PMID:25246303
- Trim63 (tripartite motif-containing 63): ISO from ClinVar PMID:25741868
- Rbm20 (RNA binding motif protein 20): ISO from ClinVar PMID:25351510
- Ankrd1 (ankyrin repeat domain 1): ISO from ClinVar PMID:28492532
- Myom1 (myomesin 1): ISO from ClinVar PMID:25741868
- Tpm1 (tropomyosin 1, alpha): ISO from ClinVar PMID:10400910; ISO PMID:15000344; ISO from CTD PMID:9241277
- mt-Th (tRNA histidine, mitochondrial): ISO from ClinVar PMID:11038324
- Calm3 (calmodulin 3): susceptibility, ISO PMID:19429631
- Nf1 (neurofibromin 1): ISO from ClinVar PMID:25741868
- Myl2 (myosin, light polypeptide 2, regulatory, cardiac, slow): ISO from ClinVar PMID:08673105; ISO PMID:11748309; ISO from ClinVar PMID:21310275; 2 more
- Mybpc3 (myosin binding protein C, cardiac): ISO from ClinVar PMID:10521296; ISO from ClinVar PMID:11499718; ISO from CTD PMID:11815426; 11 more
- Ilk (integrin linked kinase): ISO from ClinVar PMID:17576681
- Jup (junction plakoglobin): ISO from ClinVar PMID:21859740
- Mib1 (MIB E3 ubiquitin protein ligase 1): ISO from ClinVar
- Bag3 (BCL2-associated athanogene 3): ISO from ClinVar PMID:25741868
- Nebl (nebulette): ISO from ClinVar
- Pkp2 (plakophilin 2): ISO from ClinVar PMID:19955750
- Emd (emerin): ISO from ClinVar PMID:28492532
- Ctnna3 (catenin alpha 3): ISO from ClinVar PMID:25741868
- Txnrd2 (thioredoxin reductase 2): ISO from ClinVar PMID:28492532
- Tnni3 (troponin I, cardiac 3): ISO from ClinVar PMID:10098965; ISO from ClinVar PMID:11735257; ISO from CTD PMID:11801593
- Lamp2 (lysosomal-associated membrane protein 2): ISO from ClinVar PMID:28492532
- Prdm16 (PR domain containing 16): ISO from ClinVar PMID:24033266
- Scn5a (sodium channel, voltage-gated, type V, alpha): ISO from ClinVar PMID:11823453
- Scnn1b (sodium channel, nonvoltage-gated 1 beta): ISO from ClinVar PMID:25741868
- Nexn (nexilin): ISO from ClinVar
- Gla (galactosidase, alpha): ISO from ClinVar PMID:10208848
- F5 (coagulation factor V): ISO from ClinVar PMID:25741868
- Slc25a4 (solute carrier family 25 (mitochondrial carrier, adenine nucleotide translocator), member 4): ISO from ClinVar PMID:25741868
- Lmna (lamin A): ISO from ClinVar PMID:12057196
- Ldb3 (LIM domain binding 3): ISO from ClinVar PMID:25741868
- Taf10 (TATA-box binding protein associated factor 10): ISO from ClinVar PMID:11402068; ISO from ClinVar PMID:17576681
- Myl3 (myosin, light polypeptide 3): ISO from ClinVar PMID:11174330; ISO from ClinVar PMID:27532257
- Dsp (desmoplakin): ISO from ClinVar PMID:18632414; ISO from ClinVar PMID:24033266
- Fbxo32 (F-box protein 32): ISO from ClinVar PMID:25741868
- Dmd (dystrophin, muscular dystrophy): ISO from ClinVar PMID:25741868
- Prkag2 (protein kinase, AMP-activated, gamma 2 non-catalytic subunit): ISO from ClinVar PMID:10355918; ISO from ClinVar PMID:25741868
- Actn2 (actinin alpha 2): ISO from ClinVar PMID:14567970
- Cryab (crystallin, alpha B): ISO from ClinVar PMID:1560021
- Raf1 (Raf1 proto-oncogene, serine/threonine kinase): ISO from ClinVar PMID:17603482
- Tnnt2 (troponin T2, cardiac): ISO from ClinVar PMID:10085122; ISO from ClinVar PMID:10525521; ISO from CTD PMID:12600890; 1 more
- Actc1 (actin, alpha, cardiac muscle 1): ISO from ClinVar PMID:10966831
- Mypn (myopalladin): ISO from ClinVar PMID:25741868
- Myoz2 (myozenin 2): ISO from ClinVar PMID:25741868
- Dsc2 (desmocollin 2): ISO from ClinVar PMID:17033975; ISO from ClinVar PMID:25741868
- Tcap (titin-cap): ISO from ClinVar PMID:10655062
- Csrp3 (cysteine and glycine-rich protein 3): ISO from ClinVar PMID:12642359; ISO from ClinVar PMID:25741868

Further genes annotated to more specific terms (29):
Obscn, Kcnh2, Myo6, Hbb-b1, Aars2, Oxtr, Pln, Vcl, Mylk2, Ncf1, Ttr, Pgap3, Calr3, Tsc2, Fhod3, Gjb3, Alpk3, Lztr1, Corin, Klhl24, Mir208b, Cav3, Frzb, Cacna1c, Dsg2,
Tnnc1, Flnc, Myh7b, Braf
